Relations of Homo sapiens GASK1B in curated interaction databases, through Pathway Commons

GASK1B interacts with DAPK1 (IntAct/BioGRID) [PMID 29513927]; EXD3 (BioGRID) [PMID 33961781]; TP53 (BioGRID) [PMID 32807901].